GO term: allantoate deiminase activity
Species: Pseudomonas aeruginosa PAO1
Database: Gene Ontology annotations
Description: Catalysis of the reaction: allantoate + H2O + 2 H+ = (S)-2-ureidoglycine + NH4+ + CO2.
Identifier: GO:0047652
Parent terms: is a hydrolase activity, acting on carbon-nitrogen (but not peptide) bonds, in linear amidines
Aspect: molecular function
Evidence codes: IBA biological aspect of ancestor

Genes annotated directly (1):
- PA0444 (allantoate amidohydrolase): enables, IBA
